Organism: Mus musculus
Source: Gene Ontology annotations
Aspect: biological process
Evidence codes: IDA direct assay; IEA electronic annotation; IMP mutant phenotype; ISO sequence orthology; ISS sequence or structural similarity

Genes annotated directly (10):
- Ccna2 (cyclin A2): involved in, ISO; IEA
- Fgf2 (fibroblast growth factor 2): involved in, IEA; ISO
- Fgfr4 (fibroblast growth factor receptor 4): involved in, ISS; ISO
- Hgf (hepatocyte growth factor): involved in, IEA; ISO
- Htr2a (5-hydroxytryptamine (serotonin) receptor 2A): involved in, ISO; IEA
- Nox4 (NADPH oxidase 4): involved in, IMP PMID:17942966
- Pdgfb (platelet derived growth factor subunit B): involved in, ISS; ISO
- Pdgfrb (platelet derived growth factor receptor, beta polypeptide): involved in, IMP PMID:19019919
- Prkd2 (protein kinase D2): involved in, IDA PMID:17226786
- Ptger2 (prostaglandin E receptor 2 (subtype EP2)): involved in, ISO; IEA

Genes annotated directly: involved in, ISO (16):
Arrb2 C3ar1 Camk2d Crhr2 Cyp1b1 Ddx39b Egf Gfer Gsk3b Nfatc1 Pak3 Ptger4 Ptk2b Smoc2 Tnf Vegfa

Further genes annotated to more specific terms (34):
- Atm (ataxia telangiectasia mutated)
- Atr (ataxia telangiectasia and Rad3 related)
- Cct2 (chaperonin containing TCP1 subunit 2)
- Cct3 (chaperonin containing TCP1 subunit 3)
- Cct4 (chaperonin containing TCP1 subunit 4)
- Cct5 (chaperonin containing TCP1 subunit 5)
- Cct6a (chaperonin containing TCP1 subunit 6A)
- Cct7 (chaperonin containing TCP1 subunit 7)
- Cct8 (chaperonin containing TCP1 subunit 8)
- Chtf18 (CTF18, chromosome transmission fidelity factor 18)
- Chtf8 (CTF8, chromosome transmission fidelity factor 8)
- Ctnnb1 (catenin beta 1)
- Dkc1 (dyskeratosis congenita 1, dyskerin)
- Dscc1 (DNA replication and sister chromatid cohesion 1)
- Fbxo4 (F-box protein 4)
- Gch1 (GTP cyclohydrolase 1)
- Hnrnpa1 (heterogeneous nuclear ribonucleoprotein A1)
- Hnrnpd (heterogeneous nuclear ribonucleoprotein D)
- Naf1 (nuclear assembly factor 1 ribonucleoprotein)
- Npm1 (nucleophosmin 1)
- Parn (poly(A)-specific ribonuclease (deadenylation nuclease))
- Polg2 (polymerase (DNA directed), gamma 2, accessory subunit)
- Pot1a (protection of telomeres 1A)
- Pot1b (protection of telomeres 1B)
- Ptges3 (prostaglandin E synthase 3)
- Rfc2 (replication factor C (activator 1) 2)
- Rfc3 (replication factor C (activator 1) 3)
- Rfc4 (replication factor C (activator 1) 4)
- Rfc5 (replication factor C (activator 1) 5)
- Tcp1 (t-complex protein 1)
- Terc (telomerase RNA component)
- Tnks (tankyrase, TRF1-interacting ankyrin-related ADP-ribose polymerase)
- Wnt3a (WNT family member 3A)
- Wrap53 (WD repeat containing, antisense to Trp53)

GO term: positive regulation of DNA biosynthetic process
Any process that activates or increases the frequency, rate or extent of DNA biosynthetic process.
Identifier: GO:2000573
Synonyms: positive regulation of DNA anabolism; positive regulation of DNA biosynthesis; positive regulation of DNA formation; positive regulation of DNA synthesis
Parent terms: is a positive regulation of macromolecule biosynthetic process; is a positive regulation of DNA metabolic process; is a regulation of DNA biosynthetic process
Regulates: positively regulates DNA biosynthetic process
Child terms with annotated genes: positive regulation of telomere maintenance via telomerase (25); positive regulation of DNA-directed DNA polymerase activity (9)
